Organism: Caenorhabditis elegans
Source: Alliance of Genome Resources curated wild-type expression

Genes expressed here (3):
- elt-6 (Transcription factor elt-6): (Nematoda Life Stage, in situ reporter) PMID:11532911
- anmt-2 (Nicotinamide N-methyltransferase): (Nematoda Life Stage, in situ reporter) PMID:11997343
- egl-18 (Putative transcription factor egl-18): (Nematoda Life Stage, in situ reporter) PMID:11532911

Structure: ABalpaapap
embryonic cell
Identifier: WBbt:0006606
Parent terms: is a embryonic cell
